# GOBP_ADAPTIVE_IMMUNE_MEMORY_RESPONSE

Organism: Homo sapiens
Source: MSigDB 2026.2.Hs, GO biological process

adaptive immune memory response

Members (6):
IGHE, CD160, CD81, TNFRSF14, CD27, CD70

Exact source: GO:0090716
